Gene set: GOBP_REGULATION_OF_NITRIC_OXIDE_SYNTHASE_ACTIVITY
Species: Mus musculus
Database: MSigDB 2026.2.Mm, GO biological process
Description: regulation of nitric-oxide synthase activity
Exact source: GO:0050999

Members (24):
Nod1, Akt1, Nmt1, Cnr1, Ptk2b, Ddah1, Nos3, Gsk3b, Kras, Arg2, Lypla1, Nosip, Il1b, Hsp90aa1, Cav3, Tnf, Esr1, Zdhhc21, Cav1, Nostrin, Gla, Cnr2, Lep, Gch1
